Disease: Brugada syndrome 6
Species: Xenopus laevis
Database: Alliance of Genome Resources disease annotations
Description: A Brugada syndrome that has material basis in heterozygous mutation in the KCNE3 gene on chromosome 11q13.
Identifier: DOID:0110223
Synonyms: BRGDA6
Parent terms: is a Brugada syndrome
Evidence codes: IEA electronic annotation

Associated genes (2):
- kcne3.S (potassium channel, voltage gated subfamily E regulatory beta subunit 3 S homeolog): implicated via orthology, IEA based on KCNE3 (Hsa)
- kcne3.L (potassium channel, voltage gated subfamily E regulatory beta subunit 3 L homeolog): implicated via orthology, IEA based on KCNE3 (Hsa)
